abnormal vestibulocochlear ganglion morphology
Mus musculus, Mouse Genome Informatics, Mammalian Phenotype annotations of single-gene genotypes

any structural anomaly of the group of neuron cell bodies associated with the eighth cranial nerve during embryogenesis; splits in later development to form the cochlear and vestibular ganglia

Identifier: MP:0003703
Synonyms: abnormal vestibular cochlear ganglion; abnormal vestibular cochlear ganglion morphology; abnormal vestibulocochlear ganglia morphology
Parent terms: is a abnormal cranial ganglia morphology; is a abnormal nervous system development
Child terms with annotated genes: absent vestibulocochlear ganglion (2)

Genes whose perturbation gives this phenotype (16):
- Aldh1a2 (aldehyde dehydrogenase family 1, subfamily A2): Aldh1a2<grim>/Aldh1a2<grim> PMID:21305688
- Chd7 (chromodomain helicase DNA binding protein 7): Chd7<Gt(S20-7E1)Sor>/Chd7<Gt(S20-7E1)Sor> PMID:20736290; Chd7<Gt(S20-7E1)Sor>/Chd7<+> PMID:20736290; Chd7<Gt(S20-7E1)Sor>/Chd7<+> PMID:36288662
- Chrd (chordin): Chrd<tm1Emdr>/Chrd<tm1Emdr> PMID:12810603
- Erbb4 (erb-b2 receptor tyrosine kinase 4): Erbb4<tm1Grl>/Erbb4<tm1Grl> PMID:7477376
- Fgf3 (fibroblast growth factor 3): Fgf3<tm1Mrc>/Fgf3<tm1Mrc> PMID:8223243
- Fgfr2 (fibroblast growth factor receptor 2): Fgfr2<tm1.1Dsn>/Fgfr2<tm1.1Dsn> PMID:10934262
- Foxi3 (forkhead box I3): Foxi3<tm1.2Akg>/Foxi3<tm1.2Akg> PMID:26550799
- Hoxa1 (homeobox A1): Hoxa1<tm1Mrc>/Hoxa1<tm1Mrc> PMID:1346922
- Mcoln3 (mucolipin 3): Mcoln3<Va>/Mcoln3<+>; Mcoln3<Va>/Mcoln3<Va>
- Ntf3 (neurotrophin 3): Ntf3<tm1(Bdnf)Tes>/Ntf3<tm1(Bdnf)Tes> PMID:11684666
- pal: pal/pal PMID:21305688
- Pax2 (paired box 2): Pax2<1Neu>/Pax2<1Neu> PMID:8943028
- Pou4f3 (POU domain, class 4, transcription factor 3): Pou4f3<tm1Rsd>/Pou4f3<tm1Rsd> PMID:23150788
- Ptch1 (patched 1): Ptch1<wig>/Ptch1<wig> PMID:21305688
- Rdh10 (retinol dehydrogenase 10 (all-trans)): Rdh10<trex>/Rdh10<trex> PMID:17473173
- Tbx1 (T-box 1): Tbx1<tm1Bld>/Tbx1<tm1Bld> PMID:12913075

Further genes annotated to more specific terms (2):
Shh, Six1
